Organism: Homo sapiens
Source: miEAA, miRTarBase mature

microRNAs (1):
hsa-miR-1-3p

microRNA set: PIR
